Organism: Gallus gallus
Source: Gene Ontology annotations
Aspect: molecular function
Evidence codes: IBA biological aspect of ancestor; IEA electronic annotation

Genes annotated directly (2):
- NMT1 (N-myristoyltransferase 1): enables, IEA; IBA
- NMT2 (N-myristoyltransferase 2): enables, IEA; IBA

GO term: glycylpeptide N-tetradecanoyltransferase activity
Catalysis of the reaction: tetradecanoyl-CoA + glycyl-peptide = CoA + N-tetradecanoylglycyl-peptide.
Identifier: GO:0004379
Synonyms: N-myristoyltransferase activity
Parent terms: is a myristoyltransferase activity
